single-strand selective uracil DNA N-glycosylase activity
Xenopus tropicalis, Gene Ontology annotations

Catalysis of the cleavage of the N-C1' glycosidic bond between the damaged DNA base and the deoxyribose sugar, releasing a free base and leaving an apyrimidinic (AP) site. Enzymes with this activity recognize and remove uracil bases present in single-stranded DNA.

Identifier: GO:0017065
Synonyms: single-strand selective monofunctional uracil-DNA glycosylase activity
Parent terms: is a uracil DNA N-glycosylase activity
Aspect: molecular function
Evidence codes: IEA electronic annotation

Genes annotated directly (1):
- smug1 (single-strand-selective monofunctional uracil-DNA glycosylase 1): enables, IEA
